Hermansky-Pudlak syndrome 10
Homo sapiens, GenCC gene-disease validity submissions

Identifier: MONDO:0014885

Genes (1):
- AP3D1 (adaptor related protein complex 3 subunit delta 1): moderate (autosomal recessive, Ambry Genetics); moderate (autosomal recessive, ClinGen) PMID:9697856 PMID:11807095; limited (unknown, Labcorp Genetics (formerly Invitae)) PMID:9697856 PMID:26744459; strong (autosomal recessive, PanelApp Australia) PMID:9697856 PMID:26744459; 1 more
